Transcription factor: BHLHE22 (basic helix-loop-helix family member e22)
Species: Homo sapiens
Database: ChEA3 tissue library, prostate
Content: genes co-expressed with the factor in samples of this tissue

Co-expressed genes (300):
GPR25, TRBV20-1, MEIKIN, MED28P8, TREM1, PRKAG3, DOK2, SMCO1, TRAT1, NKAIN2, MYL3, MUSTN1, OTOF, ANKRD23, TRBV6-6, TNNC1, RP11-451G4.2, TRBV4-3, RP11-96A1.4, FERD3L, TRBV6-4, TRBV6-1, OR5K2, DEFT1P2, AF228730.8,
RP11-89M20.1, TRBV7-3, TRBJ2-2, CTD-2367A17.1, TRBV7-4, RP11-554D15.2, TMEM244, TRBJ2-2P, ACTA1, MYL1, HJV, PF4V1, PPDPFL, RP11-513O17.1, RP11-134G8.2, ASB10, TRBV21-1, HIGD1AP11, RP1-229K20.5, OR6N1, TRBV4-1, ARMH2, HSPB3, LMOD2, OR10AC1,
RP11-210H10__A.1, VGLL2, TRBV11-1, MTCO2P33, TRBJ2-6, NOX3, KLHL41, LINC03043, PPP1R3A, LTB, MYOZ2, APOBEC2, TRBV5-1, RPL32P9, RTP2, SMYD1, TRIM60P17, KLHL40, OR6K4P, RP11-815N9.2, RP11-114M5.3, DGAT2L7P, AKR1D1P1, GS1-388B5.1, XIRP2,
AC018735.1, AC008427.2, ZSWIM2, TNNI1, RP3-391O22.1, DCANP1, GLULP5, CASQ1, CLEC2L, TRBV3-1, MIX23P1, AC080125.1, PPP1R17, NCF1B, RP11-251G23.2, AC073850.6, WI2-1896O14.1, TBXT, RP11-402J7.2, MYOT, SLC35D3, GSTA6P, RP11-62H7.2, TRDN, TXLNB,
KRT8P13, LINC00265-2P, AC008592.3, CTD-2186M15.1, TINAG, HAUS1P1, LHX8, CHRNA6, RP11-541H12.1, RP11-766F14.2, DUSP26, CACNA1S, AF224669.3, C6orf58, ABHD17AP3, NCF1, TRBV29-1, MYOM2, DCDC2C, CD200R1L, SOFU1, BP-2171C21.5, CAV3, TRBV30, AL121578.7,
ASS1P1, TREML1, LY6G6F, RP11-611L7.2, TRIM55, HNRNPA1P21, GIMAP1-GIMAP5, PAX3, NCR3, AL672296.1, RP11-329A14.1, LEP, ABC7-481722F1.1, CNN2P9, GPSM3, TREML4, GYPC, LTA, YIPF7, AIF1, PPBP, RP11-1081K18.1, H4C12, TNFRSF10C, CCR8,
RPS26P3, LST1, RP5-966M1.4, RP11-411B10.4, TRBV19, ANK1, PTCRA, ACTN2, RP11-59O2.1, MYOC, LRRC53, CKMT2, ACTBP8, YBX1P4, AC019206.1, FBXO40, TAGAP, MEOX2, NAT8, TIMP4, FABP3, RP1-302G2.5, CD36, RP11-528A10.1, TMOD4,
TACR3, AK3P3, PLEK, GYPA, ALG1L13P, HHATL, KLHL31, KLF14, LRIT3, GPR15, PF4, TMEM151B, AOAH, RP4-756H11.5, CLEC3B, CLEC5A, HK3, TRIM15, FAM162B, VNN2, AC096582.9, YWHAEP5, DMTN, PXT1, RPL21P44,
MYOZ3, SPTA1, TRIM54, RP3-525L6.2, SPHAR, TMCC2, RP4-814D15.2, MUC22, RPSAP15, GZMA, PLN, ASB5, CXCR2, CRHR2, NME8, P2RY13, IL4, NCF1C, INTS4P2, TRIM10, DOK3, LY6G6D, RP11-116B13.1, HSPA8P15, AC055733.1,
MTLN, FHL5, TUBB2BP1, C9orf153, TAFA1, XIRP1, AC011380.8, FKBP6, RHAG, MSTN, LMX1A, RP11-652G5.2, GIMAP7, PRPH2, LRRC3B, STX11, NCF2, ITLN1, EIF4EBP1P1, THEMIS, RP11-427P5.3, SELL, RP1-179N16.3, RNF133, XCL2,
RBBP4P3, CXCR1, PROK2, CLCN1, TUBB8P7, ARPP21, RP11-460N20.7, CD48, GAPDHP42, PILRA, HMGCLL1, TRIM60P18, SPHKAP, LY75-CD302, TRBV6-5, CTC-224D3.1, MGAM, SNCA, PGAM2, CICP3, GPR150, CMYA5, CLDN22, CALCR, KCTD8,
S100A1, PAQR9, CETN4P, MYO1G, HCLS1, IP6K3, AC005682.6, KCNH7, FCGR3B, DEFA8P, NT5DC4, TREML3P, TSPO2, RP3-347M6.1, RP11-379K17.5, TRIM50, HSPB7, RP11-83M16.3, RP1-179P9.3, C5orf58, SPATA9, RP11-252I14.2, CASQ2, RP11-678L1.1, CCL26
